Organism: Canis lupus familiaris
Source: Gene Ontology annotations
Aspect: cellular component
Evidence codes: IEA electronic annotation; ISS sequence or structural similarity

Genes annotated directly (2):
- PDPN (podoplanin): located in, ISS; IEA
- CD44 (CD44 molecule): located in, ISS

Genes annotated directly: located in, IEA (21):
LOC119866928 PLXND1 RAB40B SLC39A6 LOC403934 FAP ITGAV PLEK2 VASP CDC42 RAP2A ANTXR1 ITGB3 PDXP A0A8I3P5T9 KCNA2 EPHA2 SYNE2 APC2 NCKAP1 DPP4

GO term: lamellipodium membrane
The portion of the plasma membrane surrounding a lamellipodium.
Identifier: GO:0031258
Parent terms: is a cell projection membrane; is a leading edge membrane; part of lamellipodium
